Gene set: renal glomerulus cysts
Species: Mus musculus (genes given as human orthologs)
Database: Harmonizome dataset MPO Gene-Phenotype Associations
Description: abnormal membranous sacs in any portion of the renal glomerulus (Mammalian Phenotype Ontology, MP_0011682)
Link: http://www.informatics.jax.org/searches/Phat.cgi?id=MP:0011682
Set type: phenotype
Association: gene-phenotype associations from phenotyping studies of knockout mice
Measurement: association by various assays depending on phenotype

Genes (14):
BBS4 CEP290 CRIM1 INVS KIRREL1 LGMN LTBP1 NEK8 PKHD1 PLXND1 PTGS2 UMOD WDPCP WNT9B
